Transcription factor: NR6A1 (nuclear receptor subfamily 6 group A member 1)
Species: Homo sapiens
Database: ChEA3 tissue library, colon
Content: genes co-expressed with the factor in samples of this tissue

Co-expressed genes (300):
SPATA4, AMER2, PRR27, RP1-272E8.1, RP11-163O19.10, RP11-628J14.1, RP11-409K15.1, RP4-675G8.3, HSPE1P16, RP11-451G4.2, ASB15, RP11-217O12.1, OR4N2, LMOD3, OR4A49P, SLC7A13, CD300LD, RP11-131J4.12, ZNF716, AL356289.1, GABRG3, VN1R93P, RPL7P52, BTBD7P1, UNC45B,
AC013470.8, ECT2L, RP11-345J4.1, PLCZ1, LYZL4, PSPN, IGHVII-74-1, SEC63P2, RP11-134L4.2, CDK4P1, RP11-583F2.1, PSMC1P12, RP11-18O11.1, RP11-526K21.2, LCMT2, RP11-114M5.3, RBM22P2, RP11-475E11.2, RP11-484L7.1, MRPS10P2, OR51A3P, RP11-164A6.1, PYHIN5P, AC004159.1, B4GALNT2P1,
CLLU1, CFAP299, FARSBP1, ANKRD7, ANKRD62P1, ORC6, RP11-402G3.4, ARPP21, TRPM8, RP11-179A10.2, MTCO3P21, SLC26A5, RPS24P18, FABP5P6, RP11-629B11.4, ALG1L15P, RP11-56O18.1, ADIPOR1P1, CHRNB4, RP3-364H10.1, TRIM49D1, TOPORSLP, KCNH5, HNRNPA3P16, RP11-195C7.3,
FAM106A, ANKRD26P2, KIN, TMEM78, CTB-16J4.1, RP11-82O2.2, UBE2V1P5, RP11-107C16.2, RP11-1E11.2, LRRD1, PMCHL1, CR848007.5, RP11-651J20.1, RNF6P1, HMGB3P5, GBP1P1, EML6, ZNF826P, OR1N2, PAX1, CISD1P1, RP4-682E18.1, MEMO1P5, AOX3P, AC007919.19,
PCDH15, PHKBP2, CR769776.3, RP11-231E6.3, OR7E24, AC073333.1, RPL21P121, MTND4LP26, C16orf82, RP11-313M3.1, UBQLNL, RP11-544A12.5, CACNG8, TBC1D7, CYCSP5, TARDBPP2, RP4-614C10.4, ADCY8, LEUTX, OR2J4P, RP5-964H19.2, GLB1L3, RP11-288C17.3, RP11-506B6.7, OR4A1P,
RP11-428P16.3, RP11-423E7.1, RP1-217P22.2, CNDP1, RP11-252C24.2, FDPSP5, HMGB1P30, DUXAP3, PNPT1P2, RP13-643D4.1, TCAF2, ZKSCAN3, CSN1S2AP, UCP1, NDST3, RP11-588F10.1, SLC36A3, MTCYBP24, GUSBP5, AP006285.1, AP006285.2, TBCAP2, XAGE5, DRC7, EEF1A1P37,
RP3-412A9.12, RP11-318G8.2, TRGVB, AVL9, RP11-299H22.3, ZSCAN4, TMEM256P2, LUZP2, OR4A46P, ZDHHC20P4, SNTG1, IGKV2D-19, AC104698.2, AL365202.1, SCGB1D5P, RP11-111F5.6, MTND4LP18, RP11-84O12.3, EEF1B2P5, VN1R74P, AGGF1P10, CTD-2062F14.2, LARP7P4, RPL31P33, CTD-2015H6.2,
RNF168, OR4C10P, MCF2L2, RP11-597G23.1, RP11-99A14.1, ABRA, KCNJ16, GYG2P1, RP11-702C7.2, APOOP3, RP11-83A24.1, RP11-417J1.3, LINC02898, RP11-87N24.1, ZFP42, ZNF493, ZNF713, NXNL1, LRRC69, C2CD3, CYP4F9P, RP11-24B13.2, KRTAP9-6, RP11-536C10.26, SIGLECL1,
KARS1P3, KRT8P27, SEPTIN12, RP11-174C7.1, ELL2P2, IGKV2-19, CTSLP2, PCDHA4, RP5-859M6.1, ZNF732, KERA, TPM4P1, LCTL, CASP14, RP11-674E16.1, RP11-492C2.1, CYCSP11, PINLYP, AP003068.18, MORN3, SEPTIN7P7, UGT2B25P, TRIM49C, SLC1A6, RP11-3K24.2,
CSMD2, CRIPTOP4, RP11-444E17.6, PRG3, RP1-179N16.3, RPL23AP62, TEX35, ZNF667, RP11-240E2.2, YWHAQP5, DUSP13B, GOLGA6L16P, PAICSP3, FAM151B, OR7E21P, RP11-696L21.2, PCDHGA10, AC063976.7, RP11-809N15.3, RP11-358L22.2, BRINP1, MTCO1P17, NANOGNB, FAM197Y4, GPR26,
AHCYP5, AC093106.6, RP11-291C6.1, USP9YP29, CCL16, OR51N1P, SPATA1, MIX23P5, CNTN5, ZYG11A, ZNF626, NEUROD1, NLRP9P1, RP11-795A2.2, GOT1L1, TECTB, RP11-214J9.1, PRAMEF25, SRD5A1, CRB1, RP11-35D5.4, ANKRD20A8P, RP11-677O4.4, STK31, PABPC1P11,
RP11-294O2.1, ZNF99, CTD-2014N11.2, RP11-235G24.2, BNIP3P34, C11orf40, CFTRP3, RP11-115M14.1, RP3-399J4.4, RP11-1003J3.1, CACNA1A, FAM9C, AC108925.1, RP11-640N20.9, RP11-183K14.1, MTND4P29, KLRF2, TRPC7, ZNF225, AP000275.64, PGBD4, SPINT3, OR6N2, AC007325.1, RP11-287J9.1
